Organism: Gallus gallus
Source: Gene Ontology annotations
Aspect: biological process
Evidence codes: IBA biological aspect of ancestor; IEA electronic annotation

Genes annotated directly (1):
- KCNJ1 (potassium inwardly rectifying channel subfamily J member 1): involved in, IEA; IBA

Genes annotated directly: involved in, IEA (6):
SLC12A7, KCNE2, KCNH2, HCN4, HCN2, KCNQ1

Genes annotated directly: involved in, IBA (10):
- ATP12A (ATPase H+/K+ transporting non-gastric alpha2 subunit)
- ATP1A2 (ATPase Na+/K+ transporting subunit alpha 2)
- ATP1A3 (ATPase Na+/K+ transporting subunit alpha 3)
- KCNJ12 (Potassium inwardly rectifying channel subfamily J member 12)
- KCNJ13 (Potassium inwardly rectifying channel subfamily J member 13)
- KCNJ16 (potassium inwardly rectifying channel subfamily J member 16)
- KCNJ4 (Potassium inwardly rectifying channel subfamily J member 4)
- KCNK9 (potassium two pore domain channel subfamily K member 9)
- LOC428244 (G protein-activated inward rectifier potassium channel 4-like)
- LOC429785 (G protein-activated inward rectifier potassium channel 1-like)

Genes annotated directly: involved in, IBA; IEA (8):
ATP1A1, ATP1B1, ATP1B3, KCNJ11, KCNJ2, KCNJ3, KCNJ5, KCNJ8

GO term: potassium ion import across plasma membrane
The directed movement of potassium ions from outside of a cell, across the plasma membrane and into the cytosol.
Identifier: GO:1990573
Parent terms: is a potassium ion transmembrane transport; is a inorganic cation import across plasma membrane
